# X-linked Alport syndrome

Organism: Homo sapiens
Source: GenCC gene-disease validity submissions

Genes (1):
- COL4A5 (collagen type IV alpha 5 chain): strong (x-linked, Genomics England PanelApp); strong (x-linked, Labcorp Genetics (formerly Invitae)) PMID:9195222 PMID:10752524; definitive (x-linked, Myriad Women's Health); supportive (x-linked, Orphanet) PMID:20301386; 1 more

Identifier: MONDO:0010520
